GO term: response to exogenous dsRNA
Species: Xenopus tropicalis
Database: Gene Ontology annotations
Description: Any process that results in a change in state or activity of a cell or an organism (in terms of movement, secretion, enzyme production, gene expression, etc.) as a result of an exogenous double-stranded RNA stimulus.
Identifier: GO:0043330
Synonyms: response to exogenous double-stranded RNA
Parent terms: is a response to dsRNA
Child terms with annotated genes: cellular response to exogenous dsRNA (1)
Aspect: biological process
Evidence codes: IEA electronic annotation

Genes annotated directly (1):
- tlr3 (toll like receptor 3): acts upstream of or within, IEA

Further genes annotated to more specific terms (1):
- cgas (cyclic GMP-AMP synthase)
